# nuclear type mitochondrial complex I deficiency 32

Organism: Mus musculus
Source: Alliance of Genome Resources disease annotations
Evidence codes: IEA electronic annotation

A nuclear type mitochondrial complex I deficiency that has material basis in homozygous or compound heterozygous mutation in the NDUFB8 gene on chromosome 10q24.31.

Associated genes (1):
- Ndufb8 (NADH:ubiquinone oxidoreductase subunit B8): implicated via orthology, IEA based on NDUFB8 (Hsa)

Identifier: DOID:0112080
Synonyms: MC1DN32; NDUFB8-RELATED CONDITION
Parent terms: is a autosomal recessive disease; is a nuclear type mitochondrial complex I deficiency
